# GO0032364 oxygen homeostasis

Organism: Homo sapiens
Source: miEAA, miRWalk GO mature

microRNAs (19):
hsa-miR-20a-5p, hsa-let-7b-5p, hsa-miR-335-5p, hsa-miR-769-3p, hsa-miR-30a-5p, hsa-miR-33a-5p, hsa-miR-519c-3p, hsa-miR-18a-5p, hsa-miR-106b-3p, hsa-miR-138-5p, hsa-miR-107, hsa-miR-424-5p, hsa-miR-17-3p, hsa-miR-377-3p, hsa-miR-296-3p, hsa-miR-222-3p, hsa-miR-199b-5p, hsa-miR-20b-5p, hsa-miR-342-3p
